Organism: Homo sapiens
Source: ChEA3 tissue library, heart
Content: genes co-expressed with the factor in samples of this tissue

Co-expressed genes (300):
USF2, REPIN1, EEFSEC, PTGES2, THRA, EEF1A2, ZSCAN18, TMEM201, JPH2, VEGFB, ST3GAL3, TLE2, ZNF768, SNTA1, ATP5MC2, R3HCC1, ACTR1B, DMAC2, THAP4, MRPS26, NECAB3, HDAC5, SELENOW, MRPL38, SRF,
APBB1, EIF3K, PMPCA, MCRS1, KCNH2, B4GAT1, ZNF358, RAB11B, NDUFB11, NDUFS8, THAP11, BCAT2, PCIF1, NDUFAF3, FBXW4, GTPBP6, SLC25A11, NDUFB8, SPSB3, NRTN, ATG4D, ROGDI, MARCHF9, FAM3A, MIGA2,
POLD2, HABP4, PPP2R3B, BAG1, TOM1, PANK4, DELE1, PIN1, VPS28, HIGD2A, POMGNT2, CUEDC2, FXYD1, JUP, CTDSP1, RPP25L, ZNF865, KLHL30, TFEB, MAF1, HACL2, BAG6, CYC1, PPIF, GBA2,
ZNF219, GYPC, IDH3G, MOAP1, RGL2, SDR39U1, RNF5, ECI1, PPP5C, DAB2IP, PRDX2, BCKDHA, PWWP2B, SIRT3, ZBTB42, FBXW5, ZNF784, ZNF511, FASTK, CASKIN2, MRPL28, PACS2, PPP1R26, ZER1, PREB,
MPND, HDHD5, SIVA1, DCXR, TRAP1, TSPAN9, NDUFA11, PCBD1, NUDT16L1, CRIP2, FAM131C, LRRC47, FLOT1, HSF1, SGTA, ERCC1, EIF2B5, ARHGEF10L, SNAPIN, MDH2, SMARCD3, PGAP3, POLRMT, LRRC20, KLHDC8B,
PRPF40B, FIZ1, CAND2, CCDC106, ALDH4A1, POLR2I, ATP5F1D, MIB2, SMG5, ASB13, PROB1, TMEM205, PDXP, SH2B1, SLC20A2, YJU2B, UCK1, FOXO4, DOK7, DPP7, CDC34, DTX3, IRF2BP1, FAHD2B, MRPL34,
COQ8B, AURKAIP1, ARPIN-AP3S2, SGCA, ENDOG, UBL4A, TLE5, PRKAR1B, TMEM94, CRAT, HSD17B8, PNMT, IL11RA, GAMT, ARRDC1, SPEG, SYNDIG1, IVD, MRPL16, NDUFA13, HEXD, MRPS18A, DUSP22, PACSIN3, SFXN4,
ZFTRAF1, TNIP1, AC007325.4, CTBP1, PPP2R1A, CIAO3, NAXE, NDUFS2, SCRN2, PMF1, GPSM1, GYS1, TRAPPC9, FITM1, PPP1R14C, TIMM17B, MRPL12, HDAC11, MRPS18B, C3orf18, TAFAZZIN, DHPS, FBXL15, SNRNP25, HSPB1,
DGCR6L, TARS2, REX1BD, TUFM, BCKDK, LIN7B, KLHDC3, PRADC1, ECHS1, NFYC, CPT1B, HINT2, RILP, COA3, AIP, ENTPD6, INTS11, SHC2, ACOT2, ZNF787, EIF3G, MED25, ASPSCR1, SLC16A5, CLUH,
TNNC1, DYNC2I2, INPP5J, DENND4B, ARVCF, TSPOAP1, COX4I1, SPATA24, GNG7, RSAD1, PHF2, ALKBH5, TMEM203, FPGS, GPS1, UCKL1, ACADS, RASL12, PCBP4, HSD17B10, MRPL41, PXMP2, ULK3, ELAC2, FBRSL1,
NCKIPSD, MACROD1, PPP1R1A, CHKB-CPT1B, PPP1R3F, MEF2D, NDUFB7, ASB2, TUBB4B, RNF31, ATP5IF1, CLPP, RAB40C, PSMC3, UBL7, TMEM129, BCS1L, ABHD17A, HSPBP1, SPG7, ANKRD9, ECH1, CHMP2A, NR0B2, ANAPC16,
CIAO2B, ANTKMT, EFNA1, NDUFB10, PDK2, P4HTM, PTP4A3, ABTB2, PEBP1, RNF208, CORO6, SART1, CH507-9B2.3, BCAM, HIP1R, ATP5F1B, PYGB, GPKOW, RTL8C, PLPP7, URGCP, HSPB7, DNPEP, MRPL10, C19orf53

Transcription factor: ZNF853 (zinc finger protein 853)
